AP3S1 (Homo sapiens): relations recorded in curated interaction databases

AP3S1 interacts with AGAP1 (HPRD) [PMID 12967569]; AGK (IntAct/BioGRID) [PMID 28514442, 33961781]; AGO3 (IntAct/BioGRID) [PMID 26186194, 28514442, 33961781]; AP3B1 (IntAct/BioGRID) [PMID 22863883, 22939629, 26344197, 28514442, 33961781, 35831314]; AP3B2 (IntAct/BioGRID/HPRD) [PMID 9118953, 28514442, 33961781, 35831314]; AP3D1 (BIND/IntAct/BioGRID/HPRD) [PMID 12967569, 15469849, 22863883, 23144738, 26344197, 28514442 and 2 more]; AP3M1 (IntAct/BioGRID) [PMID 22863883, 28514442, 33961781, 35831314]; AP3M2 (IntAct/BioGRID) [PMID 28514442, 33961781, 35831314]; AP3S2 (HPRD) [PMID 9118953]; ARF3 (BioGRID) [PMID 35844135]; ARF4 (BioGRID) [PMID 35844135]; ARF5 (BioGRID) [PMID 35844135]; ARF6 (BioGRID) [PMID 35844135]; ATG16L1 (BioGRID) [PMID 30196744]; ATG9A (BioGRID) [PMID 34369648]; ATP5PB (BioGRID) [PMID 33961781]; AXL (IntAct/BioGRID) [PMID 35384245]; BCAR1 (BioGRID) [PMID 33001583]; BLK (BioGRID) [PMID 33961781]; BMX (IntAct/BioGRID) [PMID 31980649]; BTBD8 (IntAct/BioGRID) [PMID 26496610]; CD14 (IntAct/BioGRID) [PMID 26496610]; CD81 (BioGRID) [PMID 35831314]; CDC73 (BioGRID) [PMID 26344197]; CFTR (IntAct) [PMID 36012204].
AP3S1 interacts with CHODL (BioGRID) [PMID 33961781]; CLPP (BioGRID) [PMID 32628020]; CLPTM1 (BioGRID) [PMID 35271311]; COX8A (BioGRID) [PMID 34079125]; CSTL1 (BioGRID) [PMID 33961781]; DHRS2 (IntAct/BioGRID) [PMID 28514442, 33961781]; DLD (IntAct/BioGRID) [PMID 29128334]; DNAJC5 (BioGRID) [PMID 33961781]; DTNBP1 (IntAct/BioGRID) [PMID 26186194, 28514442, 33961781]; DUSP1 (BioGRID) [PMID 27432908]; DUSP19 (BioGRID) [PMID 27432908]; DUSP2 (BioGRID) [PMID 27432908]; DUSP23 (BioGRID) [PMID 27432908]; DUSP4 (BioGRID) [PMID 27432908]; DUSP5 (BioGRID) [PMID 27432908]; DUSP6 (BioGRID) [PMID 27432908]; ECT2 (BioGRID) [PMID 22990118]; EEF1G (BioGRID) [PMID 35271311]; EFTUD2 (BioGRID) [PMID 28515276]; EGFR (BioGRID) [PMID 24797263]; ELAVL1 (BioGRID) [PMID 19322201]; EMC2 (IntAct/BioGRID) [PMID 26496610]; EPB41L3 (IntAct/BioGRID) [PMID 24366813, 33961781]; ESF1 (BioGRID) [PMID 35831314]; FBXO11 (IntAct/BioGRID) [PMID 28514442, 33961781].
AP3S1 interacts with FHIP2B (IntAct) [PMID 34882091]; FLNC (BioGRID) [PMID 22863883]; FLT4 (IntAct/BioGRID) [PMID 35384245]; FNDC3A (IntAct/BioGRID) [PMID 28514442]; GOLM1 (IntAct) [PMID 27569582]; HOOK2 (IntAct) [PMID 34882091]; HSPA1A (BioGRID) [PMID 32687490]; HSPA1B (BioGRID) [PMID 32687490]; HSPA7 (BioGRID) [PMID 32687490]; ICAM1 (IntAct/BioGRID) [PMID 28514442]; IGSF6 (IntAct/BioGRID) [PMID 28514442, 33961781]; IRGC (IntAct/BioGRID) [PMID 28514442]; IRS1 (BioGRID/HPRD) [PMID 9792713]; KLK11 (IntAct/BioGRID) [PMID 26186194, 28514442, 33961781]; KLK5 (IntAct/BioGRID) [PMID 26186194, 28514442]; KRT7 (BioGRID) [PMID 22863883]; LAMP2 (BioGRID) [PMID 34079125]; LAMTOR1 (BioGRID) [PMID 34079125]; LCK (BioGRID) [PMID 34079125]; MAP4K4 (BioGRID) [PMID 32640226]; MAPT (IntAct) [PMID 35063084]; MUC20 (IntAct/BioGRID) [PMID 28514442, 33961781]; MYC (BioGRID) [PMID 29467282]; NAF1 (BioGRID) [PMID 35831314]; NKAP (BioGRID) [PMID 35831314].
AP3S1 interacts with NR2C2 (BioGRID) [PMID 30463901]; NUAK2 (IntAct/BioGRID) [PMID 32707033]; P2RY6 (IntAct/BioGRID) [PMID 30833792]; PCDHB15 (IntAct/BioGRID) [PMID 26496610]; PGRMC1 (BioGRID) [PMID 35271311]; PLCD3 (BioGRID) [PMID 33961781]; PLEKHA4 (BioGRID) [PMID 31091453]; PLEKHJ1 (BioGRID) [PMID 33961781]; PMEL (IntAct/BioGRID) [PMID 28514442]; PRKAR1A (IntAct/BioGRID) [PMID 31980649]; PRKCB (IntAct/BioGRID) [PMID 31980649]; PRKCZ (IntAct/BioGRID) [PMID 31980649]; PRKD1 (IntAct/BioGRID) [PMID 31980649]; PRKN (BioGRID) [PMID 35256949]; PTTG1IP (BioGRID) [PMID 35831314]; RABL6 (IntAct/BioGRID) [PMID 22863883, 28514442, 33961781]; RECQL4 (BioGRID) [PMID 29229926]; RNF123 (BioGRID) [PMID 29676528]; RNF13 (IntAct/BioGRID) [PMID 26186194, 28514442, 33961781, 34831286]; RNF167 (IntAct/BioGRID) [PMID 28514442, 33961781]; RNF4 (BioGRID) [PMID 29180619]; RUFY1 (BioGRID) [PMID 23144738]; RYBP (IntAct/BioGRID) [PMID 34316702]; SCARB2 (BioGRID/HPRD) [PMID 12370188, 15469849]; SH2D3C (IntAct/BioGRID) [PMID 31980649].
AP3S1 interacts with SIDT2 (BioGRID) [PMID 33961781]; SLC15A3 (IntAct/BioGRID) [PMID 30833792]; SLC30A3 (HPRD) [PMID 14657250]; SMC4 (BioGRID) [PMID 22863883]; SP110 (BioGRID) [PMID 31753913]; SPG7 (IntAct/BioGRID) [PMID 28514442]; SRPRB (BioGRID) [PMID 26186194]; STAU1 (BioGRID) [PMID 23125841]; SWSAP1 (IntAct) [PMID 31665741]; TACSTD2 (BioGRID) [PMID 33961781]; TMEM63A (IntAct/BioGRID) [PMID 28514442, 33961781]; TPCN2 (IntAct/BioGRID) [PMID 28514442]; TRIM13 (BioGRID) [PMID 32614325]; TRIM28 (BioGRID) [PMID 29955894]; TRIM37 (BioGRID) [PMID 32908313]; TRIM67 (BioGRID) [PMID 36215168]; VIRMA (BioGRID) [PMID 29395067]; VPS33A (BioGRID) [PMID 29778605]; VSIG1 (IntAct/BioGRID) [PMID 28514442]; VSIG4 (IntAct/BioGRID) [PMID 26186194, 28514442, 33961781]; WDR55 (BioGRID) [PMID 33961781]; XPO1 (BioGRID) [PMID 26673895]; ZNF460 (BioGRID) [PMID 33961781]; ZNRD2 (BioGRID) [PMID 22863883]; ZRANB1 (BioGRID) [PMID 35944360].
AP3S1 interacts with ZWINT (IntAct/BioGRID) [PMID 26496610]; ZYG11B (IntAct/BioGRID) [PMID 28514442, 33961781].
AP3S1 is in a complex with AP3B1 (IntAct/CORUM) [PMID 9151686, 10611976, 14681455, 16837549, 19497727, 23247405]; AP3B2 (IntAct/CORUM) [PMID 9151686, 10611976, 14681455, 15537701, 16837549, 19497727 and 1 more]; AP3D1 (IntAct/CORUM) [PMID 9151686, 10611976, 14681455, 15469849, 15537701, 16837549 and 2 more]; AP3M1 (IntAct/CORUM) [PMID 9151686, 10611976, 14681455, 16837549, 19497727, 23247405]; AP3M2 (IntAct/CORUM) [PMID 9151686, 10611976, 14681455, 15537701, 16837549, 19497727 and 1 more]; AP3S2 (CORUM) [PMID 9151686, 16837549]; BLOC1S1 (CORUM) [PMID 16837549]; BLOC1S2 (CORUM) [PMID 16837549]; BLOC1S3 (CORUM) [PMID 16837549]; BLOC1S4 (CORUM) [PMID 16837549]; BLOC1S5 (CORUM) [PMID 16837549]; BLOC1S6 (CORUM) [PMID 16837549]; DTNBP1 (CORUM) [PMID 16837549]; SNAPIN (CORUM) [PMID 16837549].